microRNA set: PDHA1
Species: Homo sapiens
Database: miEAA, miRTarBase mature

microRNAs (16):
hsa-miR-320e, hsa-miR-4668-5p, hsa-miR-22-3p, hsa-miR-877-3p, hsa-miR-4761-5p, hsa-miR-6733-5p, hsa-miR-498-5p, hsa-miR-326, hsa-miR-4646-5p, hsa-miR-96-3p, hsa-miR-191-5p, hsa-miR-204-3p, hsa-miR-6739-5p, hsa-miR-3148, hsa-miR-3153, hsa-miR-130b-5p
